Transcription factor: che-1 (C2H2-type domain-containing protein;Transcription factor che-1) (part 1 of 3)
Species: Caenorhabditis elegans
Database: TF2DNA, genes with a predicted binding site upstream

Predicted targets (7591):
21ur-11728, 21ur-13277, 21ur-13395, 21ur-13999, 21ur-14652, 21ur-15312, 21ur-15639, 21ur-181, 21ur-2108, 21ur-4153, 21ur-9334, 2RSSE.2, 6R55.2, aagr-2, aagr-3, aak-2, aakb-1, aakb-2, aakg-1, aakg-2, aakg-5, aat-1, aat-2, aat-8, abcf-2,
abcf-3, abf-1, abhd-12, abhd-3.2, abt-2, abt-4, abtm-1, abts-1, abts-3, abts-4, abu-1, abu-10, abu-11, abu-13, abu-14, abu-3, abu-4, abu-5, abu-8, abu-9, AC3.12, AC3.5, AC7.3, AC8.10, AC8.12,
AC8.3, AC8.7, acbp-1, acbp-5, acbp-6, acc-4, acd-2, acdh-1, acdh-12, acdh-8, acds-10, ace-2, ace-3, ace-4, acin-1, acl-12, acl-13, acl-2, acl-3, acl-5, acl-6, acl-7, aco-2, acox-1.1, acox-1.2,
acox-1.4, acp-3, acp-6, acp-7, acr-12, acr-15, acr-16, acr-18, acr-19, acr-2, acr-21, acr-24, acr-3, acr-8, acr-9, acs-1, acs-11, acs-13, acs-16, acs-19, acs-22, acs-23, acs-24, acs-4, acs-5,
act-4, acy-3, acy-4, adah-1, adal-1, adbp-1, adbp-2, adh-1, adk-1, adr-2, adsl-1, adss-1, adt-1, aex-1, aex-5, aex-6, aexr-1, aexr-3, aff-1, afmd-1, age-1, agef-1, agl-1, agmo-1, agns-1,
agr-1, ags-3, agt-1, agxt-1, AH10.3, AH6.17, ahr-1, aipl-1, aipr-1, aka-1, akap-1, akap-17A, aldo-1, aldo-2, alfa-1, alg-1, alg-2, alg-3, alg-4, algn-1, algn-13, algn-14, algn-3, algn-6, algn-9,
alh-10, alh-4, alh-8, alkb-1, allo-1, alr-1, alx-1, aly-2, ama-1, aman-1, amph-1, amt-2, amt-4, amx-2, anat-1, angl-1, ani-2, anmt-1, anmt-3, ant-1.3, ant-1.4, aos-1, apa-2, apb-1, apc-10,
apc-11, apc-17, ape-1, aph-1, apm-1, app-1, appg-1, appg-2, aprt-1, aps-1, aps-3, apt-9, aqp-1, aqp-6, aqp-8, aqp-9, arf-1, ari-1.1, ari-1.3, ari-1.4, ari-2, ark-1, arl-13, arl-3, arl-6,
arl-8, arrd-13, arrd-18, arrd-19, arrd-2, arrd-21, arrd-4, arrd-5, arrd-6, arrd-7, art-1, arx-2, arx-3, arx-5, arx-6, asah-2, asb-2, asd-2, asic-1, asic-2, asm-2, asm-3, asna-1, asna-2, asns-1,
asns-2, asp-12, asp-14, asp-15, asp-2, asp-3, asp-6, asp-9, atf-2, atf-6, atf-7, atg-16.2, atg-18, atg-2, atg-3, atg-4.2, atgp-1, atgp-2, ath-1, athp-2, atl-1, atln-1, atp-4, atrn-1, attf-2,
atx-3, atz-1, ave-1, avr-15, axl-1, B0001.2, B0001.4, B0001.7, B0001.8, B0024.11, B0024.18, B0034.4, B0035.3, B0205.1, B0205.13, B0207.1, B0207.10, B0207.11, B0207.2, B0207.5, B0212.6, B0222.5, B0228.9, B0238.13, B0244.11,
B0244.15, B0244.4, B0244.5, B0244.6, B0250.18, B0252.3, B0261.9, B0273.115, B0280.17, B0280.9, B0281.4, B0294.1, B0302.2, B0302.4, B0302.5, B0304.2, B0304.4, B0310.2, B0336.13, B0348.2, B0361.3, B0361.4, B0365.9, B0379.6, B0391.3,
B0393.5, B0403.3, B0416.2, B0416.3, B0416.4, B0432.6, B0454.6, B0457.2, B0464.6, B0464.9, B0478.3, B0491.6, B0495.5, B0507.4, B0507.7, B0507.8, B0511.11, B0511.2, B0511.6, B0513.6, B0524.6, B0546.3, B0554.4, B0554.7, B0563.18,
B0563.5, B0563.6, baf-1, bag-1, bam-2, bar-1, bath-23, bath-28, bath-29, bath-30, bath-31, bath-36, bath-40, bath-42, bath-7, bbs-1, bbs-9, bcat-1, bcf-1, bckd-1A, bcl-11, bcmo-2, BE10.3, bed-1, bed-2,
bed-3, best-14, best-15, best-16, best-20, best-21, best-23, best-6, bgal-1, bgal-2, bgnt-1.2, bgnt-1.3, bkip-1, bli-3, bli-5, bli-6, blos-1, bltp-3B, bmk-1, bop-1, bra-1, brc-2, brd-1, bre-1, bre-3,
bre-5, brf-1, bro-1, brp-1, btb-10, btb-11, btb-14, btb-16, btb-19, btb-2, btb-21, btb-3, btb-6, btb-7, btbd-10, btf-1, bus-10, bus-17, bus-19, bus-22, bus-4, bus-5, C01A2.1, C01A2.2, C01A2.4,
C01B10.11, C01B10.3, C01B10.44, C01B7.3, C01B7.5, C01B7.7, C01B9.1, C01C4.2, C01C4.3, C01G12.13, C01G12.7, C01G12.9, C01G5.5, C01G6.9, C01G8.1, C01H6.3, C01H6.8, C02B10.3, C02B8.1, C02B8.12, C02E7.7, C02F12.5, C02F4.4, C02F5.10, C02F5.12,
C02F5.5, C02G6.3, C03A3.2, C03B1.1, C03B1.13, C03B1.2, C03B1.5, C03C10.5, C03C10.7, C03G6.17, C03H12.1, C03H5.7, C04A11.1, C04A11.2, C04B4.5, C04C3.4, C04E6.4, C04E6.8, C04E7.1, C04E7.4, C04E7.5, C04F12.6, C04F5.2, C04F5.8, C04G2.5,
C04G6.2, C04G6.4, C04H4.1, C05B5.11, C05B5.12, C05C10.3, C05C12.4, C05C8.7, C05C9.1, C05C9.2, C05D11.1, C05D12.1, C05D12.3, C05D12.7, C05D9.3, C05G5.1, C05G5.3, C05G5.5, C06A5.10, C06A8.6, C06B3.16, C06B3.7, C06B8.11, C06B8.3, C06C3.3,
C06C3.7, C06C6.1, C06C6.7, C06E1.7, C06E1.9, C06E2.1, C06E2.2, C06E4.4, C06E4.6, C06E7.2, C06E8.5, C06G1.5, C06G3.3, C06H2.7, C07A9.13, C07A9.5, C07A9.9, C07B5.2, C07B5.6, C07D10.5, C07D8.5, C07E3.4, C07E3.9, C07G3.10, C07H6.2,
C08B6.11, C08B6.14, C08B6.2, C08B6.6, C08B6.8, C08E3.1, C08E8.1, C08E8.10, C08E8.2, C08E8.5, C08E8.6, C08E8.9, C08F11.13, C08F11.7, C08F8.15, C08G5.1, C08G5.3, C08G5.7, C08G9.1, C08H9.16, C09B8.4, C09B8.8, C09B9.2, C09D4.1, C09D4.2,
C09D4.6, C09E7.10, C09E7.4, C09E9.1, C09F12.3, C09F9.1, C09F9.2, C09G1.2, C09G12.17, C09G4.4, C09G9.3, C09G9.8, C09H10.9, C09H5.7, C10A4.13, C10A4.3, C10A4.4, C10A4.6, C10B5.1, C10B5.3, C10C5.4, C10E2.2, C10G11.10, C10G8.4, C10H11.7,
C11D2.3, C11D2.4, C11E4.6, C11E4.8, C11G10.2, C11G6.2, C12D12.3, C12D8.9, C13A2.10, C13A2.11, C13A2.3, C13A2.7, C13B4.1, C13C4.6, C13C4.8, C13E3.1, C13F10.5, C13F10.6, C13G3.1, C14A11.5, C14A4.12, C14A4.6, C14A4.7, C14A6.3, C14A6.7,
C14B1.2, C14C11.4, C14C11.7, C14C6.13, C14C6.3, C14C6.5, C14E2.7, C14F11.4, C14H10.2, C14H10.3, C15A11.4, C15B12.2, C15B12.3, C15B12.4, C15B12.8, C15B12.9, C15C6.1, C15C6.2, C15C8.4, C15C8.7, C15F1.2, C15F1.8, C15H11.11, C15H7.3, C15H7.4,
C15H9.11, C15H9.2, C16A11.10, C16A11.2, C16A11.4, C16A3.2, C16A3.5, C16B8.2, C16B8.3, C16C10.8, C16C2.4, C16C8.14, C16C8.17, C16C8.8, C16D2.1, C16D9.3, C16D9.5, C16D9.6, C16D9.8, C16E9.2, C17B7.10, C17B7.12, C17B7.2, C17B7.3, C17B7.8,
C17C3.15, C17C3.2, C17C3.24, C17C3.9, C17D12.9, C17E4.10, C17E4.11, C17E4.2, C17E7.9, C17F3.3, C17F4.2, C17F4.7, C17G10.1, C17G10.6, C17G10.7, C17H1.2, C17H11.1, C17H11.6, C17H12.10, C17H12.2, C17H12.8, C18A11.3, C18A11.4, C18B12.4, C18B2.3,
C18C4.5, C18D11.10, C18D11.3, C18E3.1, C18E3.3, C18E9.5, C18E9.8, C18E9.9, C18F10.9, C18G1.8, C18G1.9, C18H2.4, C18H7.1, C18H7.10, C18H7.14, C18H7.4, C18H7.5, C18H7.6, C18H9.5, C23F12.3, C23F12.4, C23G10.1, C23G10.11, C23G10.7, C23H3.5,
C23H3.9, C23H5.12, C24A11.6, C24A3.2, C24A8.6, C24B9.3, C24D10.9, C24G6.8, C24H10.2, C24H10.4, C24H12.4, C25A1.16, C25D7.10, C25D7.16, C25E10.13, C25E10.16, C25E10.5, C25F6.8, C25F9.13, C25F9.15, C25F9.4, C25F9.8, C25G4.2, C25H3.1, C25H3.15,
C25H3.17, C25H3.7, C25H3.8, C26B2.2, C26B2.5, C26B9.1, C26B9.3, C26B9.6, C26C6.9, C26D10.6, C26D10.7, C26E1.1, C26F1.1, C26F1.3, C26G2.2, C27A2.7, C27A2.8, C27A7.3, C27B7.2, C27C12.1, C27C12.3, C27C12.4, C27C7.7, C27D6.11, C27D6.3,
C27D9.1, C27F2.4, C27F2.6, C27F2.7, C27H5.6, C27H6.8, C27H6.9, C28D4.10, C28F5.1, C28G1.10, C28G1.2, C28H8.2, C28H8.3, C28H8.8, C29A12.22, C29E4.10, C29E4.14, C29F3.3, C29F5.8, C29F7.10, C29F7.3, C29F9.5, C29F9.6, C29F9.8, C29F9.9,
C29G2.1, C29G2.2, C29G2.6, C29H12.2, C30B5.6, C30E1.7, C30F12.5, C30F2.2, C30G12.1, C30G4.2, C30G4.4, C30G7.3, C30G7.4, C31B8.1, C31G12.4, C31H1.1, C31H1.5, C31H1.7, C31H2.14, C31H2.4, C31H5.5, C31H5.6, C32A9.1, C32D5.10, C32D5.11,
C32D5.12, C32D5.14, C32D5.4, C32D5.8, C32E8.12, C32E8.4, C32E8.9, C32H11.11, C33A12.3, C33B4.2, C33C12.12, C33D3.3, C33D9.3, C33E10.5, C33E10.6, C33F10.1, C33F10.11, C33F10.4, C33G3.4, C33G8.13, C33H5.16, C34B2.4, C34B2.9, C34B7.1, C34C12.1,
C34C12.2, C34C12.7, C34C12.8, C34C6.10, C34C6.2, C34C6.9, C34E10.10, C34E10.9, C34E11.4, C34F11.2, C34F11.8, C34F6.1, C34F6.9, C34G6.3, C34H4.2, C34H4.5, C35A11.4, C35A5.10, C35A5.6, C35B1.4, C35B1.8, C35C5.8, C35C5.9, C35D10.1, C35D10.6,
C35D10.7, C35E7.11, C35E7.6, C35E7.7, C36B1.13, C36B1.14, C36B7.5, C36B7.8, C36C5.12, C36C5.4, C36E6.8, C36E8.6, C36H8.1, C37A5.3, C37A5.5, C37A5.6, C37C3.2, C37C3.9, C38C3.4, C38C3.6, C38C5.1, C38D9.13, C38H2.3, C39B10.3, C39B10.4,
C39B10.5, C39D10.11, C39D10.5, C39D10.7, C39D10.8, C39D10.9, C39E9.12, C41A3.2, C41D11.3, C41D11.9, C41G6.12, C41G6.13, C41G6.16, C41G7.7, C41G7.8, C41H7.2, C42C1.6, C42C1.8, C43D7.8, C43E11.12, C43F9.11, C43F9.4, C44B11.1, C44B12.3, C44B7.11,
C44B7.5, C44B7.7, C44B9.2, C44C1.6, C44C10.12, C44C10.3, C44C10.5, C44C10.6, C44E4.5, C44H4.6, C44H9.7, C45B11.8, C45B11.9, C45B2.2, C45B2.6, C45B2.8, C45E5.1, C45G9.10, C45G9.12, C45G9.14, C45G9.6, C45H4.14, C46A5.1, C46A5.4, C46A5.6,
C46C11.3, C46C2.5, C46C2.6, C46C2.7, C46E10.2, C46E10.9, C46F11.5, C46F4.3, C46G7.2, C46G7.5, C46H11.1, C46H11.10, C46H11.6, C46H3.1, C46H3.2, C46H3.3, C47A4.5, C47B2.9, C47C12.2, C47D12.2, C47D12.5, C47E12.10, C47E12.12, C47E12.2, C47E12.9,
C47E8.4, C47F8.3, C47F8.6, C47G2.3, C48B4.12, C48B4.6, C48B4.8, C48B6.4, C48B6.9, C48D1.1, C49A1.1, C49A9.10, C49A9.6, C49A9.9, C49C3.10, C49C3.11, C49C3.15, C49C3.7, C49C3.8, C49C8.1, C49F5.3, C49F5.6, C49F5.8, C49G7.6, C49G7.7,
C49H3.12, C49H3.16, C49H3.3, C50B6.1, C50B6.3, C50B8.4, C50C3.19, C50D2.10, C50E10.1, C50E10.2, C50E3.15, C50E3.5, C50E3.6, C50F2.5, C50F4.10, C50H2.7, C51E3.10, C52A11.3, C52A11.5, C52B11.4, C52D10.1, C52E2.2, C52E4.12, C52G5.2, C52G5.3,
C53A3.1, C53A3.3, C53A5.16, C53A5.17, C53B4.2, C53D5.1, C53D6.11, C53D6.5, C53H9.2, C53H9.3, C54C6.11, C54C6.7, C54C8.12, C54C8.3, C54D10.13, C54D10.3, C54D2.6, C54E10.1, C54E10.8, C54E4.1, C54E4.5, C54F6.12, C54F6.15, C54F6.16, C54F6.3,
C54F6.6, C54G4.2, C54G4.3, C54G4.7, C54H2.4, C55A1.4, C55A6.7, C55B6.1, C55B7.3, C55C3.3, C55C3.7, C56A3.4, C56A3.5, C56C10.11, C56C10.6, C56E10.3, C56E6.7, C56G2.9, C56G7.2, cab-1, cah-2, cah-3, cah-6, cal-1, cal-5,
cal-6, calf-1, camt-1, capg-1, car-1, cash-1, casy-1, cat-1, cat-4, catp-4, catp-5, catp-6, catp-7, catp-8, cav-1, cbd-1, cbp-3, cbs-2, CC8.1, CC8.2, CC8.3, cca-1, ccar-1, ccch-2, cccp-1,
ccct-1, ccdc-12, ccdc-149, ccdc-47, ccep-135, ccep-290, ccep-97, ccf-1, ccg-1, ccm-3, ccpp-1, ccpp-6, cct-4, cct-8, ccz-1, CD4.1, CD4.8, cdc-25.1, cdc-25.2, cdc-25.3, cdc-37, cdc-42, cdc-48.1, cdc-48.3, cdc-6,
cdd-2, cdf-2, cdgs-1, cdh-12, cdh-3, cdh-4, cdk-1, cdk-11.1, cdk-2, cdk-4, cdk-7, cdk-9, cdkr-3, cdo-1, cdr-2, cdt-1, cdt-2, CE7X_3.2, cebp-1, cebp-2, cec-2, cec-3, cec-4, cec-5, cec-6,
cec-8, ced-11, cee-1, ceeh-1, ceh-10, ceh-12, ceh-14, ceh-18, ceh-19, ceh-20, ceh-27, ceh-31, ceh-32, ceh-33, ceh-36, ceh-38, ceh-39, ceh-40, ceh-41, ceh-43, ceh-49, ceh-53, ceh-63, ceh-74, ceh-8,
ceh-81, ceh-85, ceh-86, ceh-88, ceh-91, ceh-92, ceh-93, cel-1, cep-1, cepr-104.2, cepr-104.3, cerk-1, cert-1, ces-2, cest-1.1, cest-1.2, cest-10, cest-15, cest-16, cest-2.2, cest-27, cest-29, cest-31, cest-33, cest-34,
cest-35.1, cest-7, cest-9.1, cey-1, cey-4, cfap-20, cfh-1, cfim-2, cfz-2, cgef-1, cgt-1, chat-1, chc-1, chdh-1, che-13, che-7, chhy-1, chil-10, chil-13, chil-17, chil-18, chil-19, chil-23, chil-3, chil-7,
chk-1, chk-2, chkr-2, chp-1, chpf-1, chpf-2, chs-2, cht-2, cht-6, chtb-1, chtb-2, chts-1, ciao-2B, cids-1, cids-2, cif-1, cil-7, cin-4, cisd-1, citk-2, ckb-2, ckb-3, cki-2, ckk-1, ckr-2,
cku-70, cky-1, cla-1, clc-21, clc-24, clc-31, clc-4, clc-5, clc-8, cld-1, cle-1, clec-1, clec-103, clec-104, clec-107, clec-109, clec-110, clec-111, clec-113, clec-114, clec-116, clec-12, clec-120, clec-122, clec-124,
clec-125, clec-128, clec-129, clec-134, clec-136, clec-137, clec-138, clec-139, clec-140, clec-141, clec-143, clec-146, clec-157, clec-17, clec-174, clec-176, clec-179, clec-18, clec-181, clec-185, clec-186, clec-189, clec-190, clec-193, clec-194,
clec-196, clec-199, clec-20, clec-204, clec-205, clec-206, clec-207, clec-208, clec-21, clec-211, clec-212, clec-224, clec-226, clec-229, clec-231, clec-242, clec-243, clec-245, clec-246, clec-25, clec-250, clec-253, clec-261, clec-264, clec-266,
clec-28, clec-33, clec-37, clec-4, clec-41, clec-44, clec-49, clec-5, clec-50, clec-62, clec-63, clec-65, clec-67, clec-69, clec-71, clec-73, clec-78, clec-80, clec-87, clec-88, clec-93, clec-96, clec-98, clec-99, clh-2,
clik-3, clk-1, cln-3.1, clp-1, clp-10, clp-3, clp-8, clpr-1, cls-1, cls-2, clu-1, cmd-1, cmt-1, cmtr-1, cnc-1, cnc-2, cnc-4, cnc-6, cnc-7, cnc-9, cng-2, cng-3, cni-1, cnk-1, cnnm-2,
cnp-3, cnt-1, coel-1, cof-2, cogc-1, cogc-2, cogc-3, cogc-4, coh-3, coh-4, col-10, col-101, col-103, col-104, col-106, col-108, col-109, col-111, col-113, col-114, col-119, col-12, col-121, col-122, col-126,
col-127, col-129, col-130, col-132, col-135, col-139, col-142, col-144, col-145, col-146, col-151, col-155, col-158, col-160, col-161, col-164, col-165, col-166, col-170, col-172, col-173, col-177, col-178, col-180, col-181,
col-183, col-185, col-186, col-19, col-34, col-36, col-38, col-39, col-42, col-43, col-44, col-46, col-47, col-48, col-56, col-60, col-61, col-64, col-65, col-69, col-77, col-78, col-80, col-81, col-83,
col-91, col-94, col-95, col-96, col-98, col-99, com-1, comt-1, comt-5, copa-1, copd-1, copg-1, coq-1, coq-2, coq-3, coq-6, cox-14, cox-17, cox-18, cox-4, cox-5B, cox-6A, cox-6C, cpb-2, cpg-1,
cpg-18, cpg-2, cpg-23, cpg-3, cpg-9, cpi-1, cpin-1, cpn-1, cpn-2, cpna-3, cpna-5, cpr-3, cps-6, cpsf-1, cpt-1, cpt-2, cpt-4, cpt-5, cpx-1, cpx-2, crb-1, crb-3, crh-1, cri-1, cri-3,
crim-1, crls-1, crn-3, crn-7, cror-2, crp-1, crt-1, csk-1, csn-6, csnk-1, ctbp-1, cTel3X.1, ctf-8, cth-1, cth-2, cts-1, ctsa-3.1, cuc-1, cul-2, cul-6, cup-15, cup-2, cup-4, cup-5, cus-2,
cut-1, cut-3, cut-4, cuti-1, cutl-1, cutl-12, cutl-15, cutl-18, cutl-22, cutl-23, cutl-24, cutl-25, cutl-26, cutl-4, cutl-6, cutl-9, cwf-19L1, cwn-1, cwp-2, cwp-3, cwp-4, cyb-3, cyc-1, cyc-2.1, cyc-2.2,
cyk-1, cyn-1, cyn-11, cyn-15, cyn-4, cyn-5, cyn-9, cyp-13A1, cyp-13A10, cyp-13A2, cyp-13A6, cyp-13B1, cyp-23A1, cyp-25A1, cyp-25A2, cyp-25A6, cyp-31A5, cyp-32B1, cyp-33C1, cyp-33C2, cyp-33C3, cyp-33C4, cyp-33C5, cyp-33C7, cyp-33C8,
cyp-33E2, cyp-34A8, cyp-34A9, cyp-35A4, cyy-1, D1007.8, D1007.9, D1014.2, D1022.2, D1025.10, D1044.1, D1044.5, D1044.7, D1046.2, D1053.4, D1054.10, D1054.18, D1054.3, D1054.5, D1065.3, D1081.5, D1081.6, D1086.10, D1086.18, D1086.2,
D1086.8, D1086.9, D2005.1, D2007.3, D2021.4, D2023.3, D2024.4, D2030.3, D2030.7, D2030.8, D2045.7, D2045.9, D2092.10, D2096.10, D2096.11, D2096.13, D2096.5, D2096.6, D2096.7, dab-1, daf-11, daf-15, daf-19, daf-36, daf-37,
daf-41, daf-42, daf-9, dao-4, dap-3, dbd-10, dbd-15, dbd-17, dbd-19, dbd-3, dbd-8, dcaf-13, dcap-1, dct-11, dct-16, dct-17, dct-6, dct-7, ddb-1, ddl-3, ddn-3, ddo-2, ddo-3, ddx-19, ddx-23,
ddx-35, decr-1.1, decr-1.3, deg-3, degl-1, degt-1, del-1, del-2, del-3, del-5, delm-2, der-2, des-2, dgk-3, dgn-1, dgn-3, dgs-1, DH11.5, dhfr-1, dhhc-10, dhhc-11, dhhc-14, dhhc-2, dhhc-3, dhhc-4,
dhhc-6, dhp-1, dhs-11, dhs-13, dhs-17, dhs-22, dhs-24, dhs-27, dhs-30, dhs-9, dib-1, din-1, dip-2, disl-2, djr-1.2, dkf-1, dlat-1, dlc-3, dlc-4, dlg-1, dlk-1, dlst-1, dma-1, dmd-10, dml-1,
dmsr-10, dmsr-11, dmsr-16, dmsr-3, dna-2, dnc-6, dnj-11, dnj-13, dnj-18, dnj-19, dnj-20, dnj-22, dnj-23, dnj-24, dnj-25, dnj-28, dnj-30, dnj-4, dnj-7, dnj-9, dnpp-1, dnsn-1, dock-11, dod-18, dod-19,
dod-21, dod-3, dog-1, dop-1, dop-4, dop-5, dot-1.1, doxa-1, dpf-1, dpf-5, dph-2, dph-6, dpm-3, dpy-13, dpy-14, dpy-18, dpy-19, dpy-20, dpy-23, dpy-30, dpy-31, dpy-4, dpy-5, drap-1, drd-1,
drd-5, drd-50, dre-1, drh-1, drh-3, dro-1, droe-4, drsh-1, dsb-1, dsb-2, dsh-1, dsl-1, dsl-2, dsl-3, dsl-7, dtmk-1, duox-2, dur-1, dus-2, dut-1, duxl-1, dve-1, dxbp-1, DY3.8, dyc-1,
dyf-17, dyf-19, dyf-4, dyf-5, dyf-7, dyrb-1, dys-1, dzpr-1, E01A2.8, E01B7.2, E01G4.3, E01G6.1, E01G6.2, E02C12.11, E02H4.4, E02H9.1, E02H9.3, E02H9.9, E03H12.5, E03H12.9, E04F6.10, E04F6.15, E04F6.9, eak-7, eakr-3,
eas-1, eat-16, eat-18, eat-20, eat-4, eat-5, eat-6, ebp-1, ebp-2, ebp-3, ech-1.1, ech-1.2, ech-3, ech-6, ech-8, eco-1, edc-3, edc-4, EEED8.12, EEED8.13, EEED8.18, EEED8.4, eef-1B.1, eef-1B.2, eel-1,
efhc-1, efk-1, efl-1, efl-3, efn-2, efn-3, EGAP2.1, EGAP2.2, EGAP4.1, egas-1, egc-3, egg-1, egg-3, egg-4, egg-5, egl-10, egl-13, egl-18, egl-2, egl-21, egl-27, egl-30, egl-43, egl-44, egl-45,
egl-6, egl-8, egl-9, ehs-1, eif-1.A, eif-2alpha, eif-2Balpha, eif-2Bdelta, eif-2Bepsilon, eif-2beta, eif-2Bgamma, eif-2gamma, eif-3.C, eif-3.D, eif-3.I, eif-3.K, ekl-1, ekl-4, elf-1, elk-2, elmd-1, elo-1, elo-3, elo-6, elp-1,
elpc-4, elt-3, elt-4, emb-5, emb-8, emb-9, emc-1, emc-6, emg-1, enol-1, ensh-1, ent-1, ent-2, ent-5, ent-7, enu-3.1, enu-3.2, enu-3.4, eol-1, epc-1, epg-3, epg-9, epic-3, epn-1, eral-1,
ercc-1, erd-2.1, erfa-1, erg-28, ergo-1, erh-2, eri-5, eri-6, erl-1, ero-1, erp-44.3, ess-2, etfa-1, etfb-1, etfm-1, ets-6, exc-1, exc-13, exc-4, exc-7, exh-1, exos-1, exos-4.1, exos-4.2, exos-7,
exos-9, exp-1, exp-2, eya-1, E_BE45912.2, F01D5.2, F01D5.7, F01D5.8, F01E11.17, F01F1.11, F01F1.15, F01F1.2, F01G10.10, F01G10.9, F01G12.1, F02A9.7, F02C9.1, F02D10.3, F02E11.3, F02E8.4, F02E9.10, F07A11.1, F07A11.4, F07B7.13, F07B7.2,
F07C3.3, F07C4.11, F07C6.4, F07C6.6, F07D3.3, F07E5.8, F07E5.9, F07F6.2, F07F6.7, F07G11.7, F07G6.2, F07G6.8, F07G6.9, F07H5.7, F08C6.5, F08D12.12, F08D12.3, F08F8.7, F08G12.11, F08G2.8, F08G5.3, F09A5.2, F09B12.7, F09B9.5, F09C11.1,
F09C12.2, F09C8.1, F09E10.1, F09E10.6, F09E5.8, F09F9.1, F09F9.3, F09F9.5, F09G2.2, F09G8.7, F10A3.16, F10B5.2, F10C1.1, F10C2.3, F10C2.5, F10D2.8, F10D7.5, F10E7.11, F10E7.2, F10E7.5, F10E7.6, F10E9.1, F10E9.12, F10E9.4, F10E9.5,
F10G7.12, F10G7.5, F11A1.2, F11A10.6, F11A5.13, F11A5.5, F11C1.1, F11C3.1, F11C7.7, F11D11.3, F11E6.10, F11E6.9, F12A10.1, F12A10.6, F12A10.8, F12E12.1, F12E12.12, F12F6.17, F13A2.1, F13A2.5, F13B12.7, F13B6.3, F13D11.4, F13D12.5, F13E6.2,
F13E9.11, F13E9.16, F13E9.19, F13E9.5, F13E9.9, F13G3.10, F13G3.12, F13H10.1, F13H10.3, F13H10.5, F13H10.6, F13H6.4, F13H6.5, F13H8.1, F13H8.3, F13H8.6, F13H8.8, F14B6.3, F14B8.6, F14D2.5, F14D2.8, F14D7.6, F14D7.9, F14E5.2, F14F3.5,
F14F7.4, F14F9.2, F14F9.4, F14F9.8, F14H12.3, F14H12.6, F14H12.7, F14H3.14, F14H3.15, F14H3.3, F14H3.6, F15A4.10, F15B9.10, F15B9.11, F15D3.5, F15D4.6, F15E6.5, F15G9.2, F15G9.3, F15G9.5, F15G9.6, F15H10.7, F15H9.1, F16B12.6, F16B4.2,
F16B4.4, F16B4.6, F16C3.4, F16F9.1, F16F9.3, F16G10.2, F16G10.5, F16H6.10, F16H6.5, F16H6.6, F16H6.7, F16H6.8, F16H6.9, F17A2.13, F17A9.4, F17A9.5, F17B5.1, F17B5.4, F17C11.11, F17C11.6, F17C8.9, F17E5.2, F17E9.15, F17E9.3, F17E9.5,
F18A1.7, F18A11.2, F18A11.3, F18A11.5, F18E3.13, F18E9.4, F18E9.7, F18E9.8, F18G5.5, F18G5.6, F19B10.13, F19B10.3, F19B10.5, F19B6.1, F19B6.3, F19C6.3, F19C6.5, F19C7.3, F19C7.5, F19C7.6, F19C7.8, F19F10.1, F19F10.11, F19G12.1, F19G12.2,
F19H6.6, F20A1.2, F20A1.4, F20A1.8, F20B6.7, F20B6.9, F20C5.5, F20D6.1, F20D6.12, F20D6.2, F20D6.6, F20G2.5, F20G2.6, F20G4.2, F20H11.1, F21A9.2, F21C10.1, F21C10.10, F21C10.11, F21C10.3, F21C10.6, F21D12.2, F21D5.3, F21D5.4, F21D5.5,
F21D9.3, F21D9.4, F21F3.2, F21G4.5, F21H12.2, F21H7.3, F22B3.10, F22B5.10, F22B5.6, F22B7.3, F22B7.9, F22D3.5, F22D6.9, F22E12.1, F22E12.3, F22E5.1, F22E5.17, F22E5.2, F22E5.6, F22E5.9, F22F4.5, F22F7.2, F22G12.4, F22G12.8, F22H10.1,
F22H10.3, F22H10.4, F23B12.1, F23B12.7, F23C8.1, F23C8.12, F23C8.3, F23D12.1, F23D12.4, F23D12.7, F23F1.10, F23F12.12, F23G4.1, F23H11.5, F23H11.7, F25B3.4, F25B4.4, F25B4.7, F25B5.5, F25E5.1, F25E5.8, F25G6.9, F25H2.12, F25H2.3, F25H2.7,
F25H5.2, F25H9.7, F26A1.6, F26A1.7, F26A1.9, F26A3.4, F26A3.7, F26C11.3, F26D10.13, F26D2.13, F26D2.14, F26D2.16, F26D2.3, F26E4.3, F26E4.7, F26F12.4, F26F12.8, F26F2.1, F26F2.10, F26F2.11, F26F2.2, F26F2.4, F26F2.9, F26F4.5, F26G1.11,
F26H11.8, F27C1.11, F27C1.13, F27C8.3, F27D4.6, F27D4.8, F27D9.12, F27D9.3, F27D9.4, F27D9.7, F27E5.5, F27E5.9, F28A10.1, F28A10.2, F28A10.5, F28A10.8, F28A10.9, F28B12.1, F28B12.6, F28B3.10, F28B3.6, F28B4.4, F28C1.1, F28C10.3, F28C10.4,
F28F8.9, F28F9.2, F28H1.4, F28H1.5, F28H6.8, F28H7.3, F29A7.6, F29A7.8, F29B9.1, F29B9.11, F29B9.12, F29B9.7, F29C6.1, F29G6.1, F29G9.1, F30A10.11, F30A10.14, F30A10.2, F30A10.9, F30F8.10, F31A3.3, F31A3.5, F31B9.3, F31D4.2, F31E8.1,
F31E8.4, F31E9.3, F31F4.11, F31F6.3, F31F7.2, F31F7.3, F32A11.1, F32A7.8, F32B4.1, F32B4.5, F32B5.1, F32B5.2, F32B5.3, F32D1.11, F32D1.7, F32D8.13, F32D8.3, F32D8.4, F32D8.8, F32E10.8, F32E10.9, F32G8.3, F32H2.10, F32H2.12, F32H2.6,
F32H2.8, F32H5.1, F33A8.4, F33C8.4, F33D11.10, F33D11.6, F33D4.4, F33D4.6, F33E11.3, F33E2.10, F33E2.4, F33G12.7, F34D10.4, F34D10.8, F34D6.1, F34H10.2, F34H10.3, F35A5.1, F35A5.8, F35B12.9, F35C5.4, F35C8.8, F35C8.9, F35D11.4, F35D2.1,
F35E12.10, F35E2.8, F35E8.10, F35E8.13, F35E8.7, F35E8.9, F35F11.2, F35G12.12, F35G12.5, F35G12.7, F35G2.5, F35H10.10, F35H10.5, F35H12.5, F35H12.7, F35H8.4, F36A2.14, F36A4.4, F36D1.4, F36D1.6, F36D1.8, F36D3.4, F36D3.8, F36D4.4, F36F12.7,
F36G3.1, F36G3.3, F36G9.13, F36G9.3, F36H1.12, F36H12.13, F36H12.14, F36H12.17, F36H12.3, F36H12.4, F36H12.9, F36H2.5, F36H5.10, F36H5.12, F36H9.4, F36H9.5, F36H9.7, F37A4.1, F37A4.5, F37A8.2, F37A8.5, F37B12.1, F37B12.3, F37B4.14, F37C12.18,
F37C4.6, F37D6.4, F37F2.2, F37H8.5, F38A1.13, F38A1.15, F38A5.8, F38A6.5, F38B2.2, F38B2.6, F38B6.2, F38B6.4, F38C2.4, F38E1.10, F38E1.3, F38E11.9, F38E9.1, F38H4.16, F38H4.6, F39B2.3, F39B2.5, F39D8.3, F39F10.3, F39F10.4, F40A3.2,
F40A3.6, F40A3.7, F40B5.2, F40C5.1, F40E10.5, F40E12.1, F40E12.2, F40E3.7, F40F12.3, F40F12.9, F40F8.1, F40F8.3, F40F8.4, F40F9.10, F40G12.10, F40G12.11, F40G12.2, F40G12.7, F40G9.14, F40G9.15, F40G9.18, F40G9.5, F40H3.3, F40H3.6, F40H6.5,
F41B4.1, F41B4.3, F41C3.11, F41C3.7, F41C3.8, F41C6.2, F41C6.3, F41C6.4, F41C6.6, F41D3.6, F41D3.7, F41E6.5, F41E6.7, F41E7.2, F41E7.6, F41E7.9, F41F3.1, F41G3.10, F41G3.2, F41G3.20, F41G3.21, F41G4.5, F41G4.7, F41G4.8, F41H10.3,
F41H10.5, F42A10.5, F42A10.6, F42A10.7, F42A6.2, F42A6.5, F42A8.1, F42A9.3, F42A9.6, F42A9.7, F42A9.8, F42C5.3, F42E8.1, F42F12.14, F42G10.1, F42G4.6, F43B10.1, F43C1.5, F43C11.11, F43C11.2, F43C11.4, F43C11.5, F43C11.6, F43D2.3, F43E2.1,
F43E2.11, F43G6.10, F43G6.16, F43G6.4, F43G6.8, F43G9.21, F43G9.8, F44A2.3, F44B9.5, F44D12.16, F44E2.10, F44E2.3, F44E2.4, F44E2.6, F44E2.7, F44E2.8, F44E5.15, F44E5.3, F44E7.12, F44E7.9, F44F1.4, F44F1.6, F44G3.7, F44G4.3, F44G4.6,
F45C12.9, F45D11.1, F45D3.2, F45E1.4, F45E1.5, F45E10.2, F45E12.6, F45E4.18, F45E6.1, F45F2.10, F45F2.11, F45F2.9, F45G2.7, F45G2.9, F45H10.2, F46A8.3, F46A8.4, F46A8.5, F46A9.1, F46A9.2, F46B3.14, F46B6.10, F46B6.2, F46C3.7, F46C5.2,
F46C5.7, F46C8.8, F46E10.18, F46E10.2, F46E10.3, F46F11.1, F46F11.7, F46F2.4, F46F5.14, F46F5.16, F46F5.4, F46G10.1, F46G11.2, F46G11.4, F46H5.3, F46H5.4, F46H5.5, F46H5.7, F47B3.3, F47B3.5, F47B7.6, F47B8.10, F47B8.13, F47B8.4, F47B8.8
